NRBP1 (nuclear receptor binding protein 1)
Homo sapiens, KEA3, PhosphoNetworks.rawKSI library

Content: substrates found on protein microarrays (PhosphoNetworks)

Substrates (67):
ABI2, ARHGAP20, AURKC, CAMK2A, CAMKK1, CD99L2, CLK3, CNOT6, CRY1, CSDE1, CSNK1G2, CSRP3, E2F3, EEF1AKMT1, EIF4B, ERAL1, ERF, EXOSC7, EZH1, FAM110D, FGR, HIRIP3, HLCS, HMGN3, KLHDC4,
LIG1, MAGEA9, MAGEB6, MATR3, MBNL3, MDM4, MED28, MLX, MT-CO1, MXD1, MYRF, NANOS1, NEK3, NEUROD1, NFYB, NOC2L, NOL7, OLIG3, PDS5A, PHKG2, PINX1, PKNOX1, POLR3D, PPP1R13L, PPP2R1B,
PRDM10, PRIM2, RBM17, RBM46, RPA2, RPS6KA2, RSBN1, SOX10, SSBP4, TERF2IP, UBE2E2, WDR45B, ZDHHC11, ZHX1, ZNF324, ZSCAN20, ZYX
